# tumor necrosis factor receptor superfamily binding

Organism: Rattus norvegicus
Source: Gene Ontology annotations
Aspect: molecular function
Evidence codes: IBA biological aspect of ancestor; IEA electronic annotation; IMP mutant phenotype; IPI physical interaction; ISO sequence orthology

Binding to a member of the tumor necrosis factor receptor superfamily.

Genes annotated directly (7):
- Fadd (Fas associated via death domain): enables, IEA; ISO
- Tnfsf11 (TNF superfamily member 11): enables, ISO
- Tnfsf4 (TNF superfamily member 4): enables, IMP PMID:10772947; IPI with RGD:737375 PMID:9790919; IBA; IEA; 1 more
- Tnfsf10 (TNF superfamily member 10): enables, ISO
- Adam8 (ADAM metallopeptidase domain 8): enables, IEA; ISO
- Tnfsf9 (TNF superfamily member 9): enables, IEA; ISO
- Tnfsf18 (TNF superfamily member 18): enables, IEA; IBA; ISO

Further genes annotated to more specific terms (35):
- Fgf5 (fibroblast growth factor 5)
- Tnf (tumor necrosis factor)
- Casp3 (caspase 3)
- Tnfsf14 (TNF superfamily member 14)
- Cd40lg (CD40 ligand)
- Ltb (lymphotoxin beta)
- Traf5 (TNF receptor-associated factor 5)
- Tnfsf12 (TNF superfamily member 12)
- Eda (ectodysplasin-A)
- Tnfsf8 (TNF superfamily member 8)
- Tnfsf15 (TNF superfamily member 15)
- Ripk1 (receptor interacting serine/threonine kinase 1)
- Cflar (CASP8 and FADD-like apoptosis regulator)
- Stat4 (signal transducer and activator of transcription 4)
- Traf6 (TNF receptor associated factor 6)
- Prdm4 (PR/SET domain 4)
- Tmbim1 (transmembrane BAX inhibitor motif containing 1)
- Babam2 (BRISC and BRCA1 A complex member 2)
- Fem1b (fem-1 homolog B)
- Dab2ip (DAB2 interacting protein)
- Casp8 (caspase 8)
- Siva1 (SIVA1, apoptosis-inducing factor)
- Traf2 (Tnf receptor-associated factor 2)
- Tnfsf13b (TNF superfamily member 13b)
- Stat1 (signal transducer and activator of transcription 1)
- Nol3 (nucleolar protein 3)
- Traf4 (Tnf receptor associated factor 4)
- Trim37 (tripartite motif-containing 37)
- Bex3 (brain expressed X-linked 3)
- Tnfsf13 (TNF superfamily member 13)
- Traf3 (Tnf receptor-associated factor 3)
- Traf1 (TNF receptor-associated factor 1)
- Faslg (Fas ligand)
- Lta (lymphotoxin alpha)
- Cd70 (Cd70 molecule)

Identifier: GO:0032813
Synonyms: TNF receptor superfamily binding
Parent terms: is a cytokine receptor binding
Child terms with annotated genes: death receptor binding (14); tumor necrosis factor receptor binding (29); CD40 receptor binding (2); CD27 receptor binding (1)
